Set: BL1921 (KIAA1967)
Species: Homo sapiens
Database: Harmonizome dataset NURSA Protein Complexes
Set type: protein complex
Association: protein-protein complex associations by identification of protein in complex recovered using IP-MS
Measurement: protein complex by immuno-precipitation followed by mass spectrometry

Genes (392):
A2M, AARS1, ACTB, ACTBL2, ACTC1, ACTL6A, ACTN4, ADCY4, AHCY, AIMP2, AKAP8, AKAP8L, ALDOA, ALYREF, ANKHD1-EIF4EBP3, ANXA1, ANXA2, ANXA4, APOA1, APOC3, ARAP2, ARID2, ASCC3, B3GLCT, BCAS2,
BCORL1, BMAL2, C3, CACNA1D, CACYBP, CAD, CANX, CAPZA1, CBR1, CBX3, CCAR1, CCAR2, CCDC13, CCDC88B, CCN2, CCNT1, CCT4, CCT6A, CDSN, CEP131, CEP170, CEP68, CHD1, CHD7, CLTC,
COPS8, COPZ1, CPSF6, CSNK2A2, CSTA, CTTN, CYP2S1, DCD, DDB1, DDX17, DDX21, DDX23, DDX5, DDX50, DEK, DIDO1, DIS3L2, DKC1, DNAH1, DNAH10, DNAH7, DNAJA2, DOCK8, DSG1, DSP,
DYNC1H1, DYNC2H1, EEA1, EEF1A1, EEF1A2, EEF1B2P3, EEF1D, EEF1G, EEF2, EFHC2, EHMT2, EIF2S1, EIF3A, EIF3B, EIF3H, EIF4A1, EIF4A2, ELOC, ENO1, EP400, EPB41L1, EPPK1, EPRS1, ERO1A, EWSR1,
EXOSC2, EXOSC3, EXOSC6, EXOSC7, EXOSC9, FAM120A, FAM161A, FASN, FGA, FGB, FGG, FHL3, FIP1L1, FLNA, FLNB, FUBP1, GANAB, GAPDH, GARS1, GBE1, GCN1, GDF2, GPI, GSTP1, GTF3C1,
GTF3C2, GTSE1, H1-10, H1-3, H2AC8, H2BC10, HDGF, HLTF, HNRNPA1, HNRNPA2B1, HNRNPA3, HNRNPAB, HNRNPC, HNRNPF, HNRNPH1, HNRNPH2, HNRNPK, HNRNPL, HNRNPM, HNRNPR, HNRNPU, HRH4, HRNR, HSP90AA1, HSP90AB1,
HSP90B1, HSPA1B, HSPA1L, HSPA5, HSPA6, HSPA8, HSPA9, HSPB1, HSPD1, IARS1, IFT81, IL31RA, ILF2, ILF3, IQGAP1, KDM5B, KHSRP, KIAA1958, KPNB1, LDHA, LDHB, LLPH, LMNA, LMO7, LOC646730,
MAOB, MAP7, MARK2, MATR3, MB, MDC1, MKI67, MRPS31, MSANTD4, MSH6, MTCL3, MYO6, MYO7A, NACA, NBAS, NBEA, NCOR1, NDRG1, NEDD8, NEK9, NHP2, NOLC1, NONO, NOP56, NPM1,
NUDT21, NUDT3, NUDT5, NUMA1, NUP107, NUP153, OR4M2, ORC3, OTUB1, P4HB, PARP1, PATL1, PAX7, PBRM1, PCBP1, PCBP2, PCLO, PCMT1, PCNA, PDIA4, PDIA6, PDLIM5, PDXDC1, PFKP, PGAM1,
PGK1, PHGDH, PKM, PKP3, PLOD1, PLOD2, PMS2, POLD1, POLR1A, POLR1B, POLR1G, PPIA, PPIB, PPP1CC, PPP2CA, PRDX1, PRDX2, PRKDC, PRPF19, PSMA2, PSMB1, PSMB3, PSMC5, PSME3, PTBP1,
PTBP3, PTPN12, PUF60, QKI, QSER1, RAB2A, RAD23B, RAI2, RAN, RASA4, RAVER1, RBBP4, RBM14, RBM39, RBM4, RCN1, RDX, RFC2, RFC3, RFC4, RFC5, RIF1, RNF123, RNPEPL1, RPL10A,
RPL11, RPL14, RPL15, RPL19, RPL21, RPL37A, RPL7, RPL7A, RPL8, RPLP0, RPLP1, RPLP2, RPS13, RPS27A, RPS3, RPS3A, RPS4X, RPS6, RPS7, RPS8, RTRAF, RUVBL1, RUVBL2, S100A9, SARNP,
SEC16A, SEPTIN2, SEPTIN7, SEPTIN9, SERPINB1, SERPINB13, SERPINB3, SERPINB4, SET, SF3A2, SF3B3, SFN, SFPQ, SFXN3, SH2D3C, SLC20A1, SLITRK3, SMARCA4, SMARCA5, SMARCC2, SMCO3, SNRPA, SNRPA1, SNRPB2, SNRPN,
SP1, SPTAN1, SPTBN1, SRP14, STAT3, STRAP, SYNCRIP, TAF10, TAGLN2, TARDBP, TARS1, TBL1XR1, TBL3, TC2N, TCHH, TCOF1, TCP1, TGM3, TKT, TNXB, TOP1, TOP2A, TOP2B, TP53BP1, TPI1,
TPR, TPT1, TRIM25, TRIM28, TRRAP, TSN, TTC14, TTLL12, TUBA1B, TUBA3E, TUBA4A, TUBAL3, TUBB, TUBB3, TUBB4B, TUBB6, TXNRD1, U2AF1, U2AF2, UBAP2L, UBTF, UQCRFS1, VARS1, VCP, VIM,
VPS26A, VPS35, WDR5, WDR82, WEE1, WNK1, XRCC5, XRCC6, YWHAB, YWHAQ, YWHAZ, ZFP91, ZFR, ZKSCAN1, ZNF143, ZNF318, ZNF420
